GO term: peptide-methionine (R)-S-oxide reductase activity
Species: Candida tropicalis MYA-3404
Database: Gene Ontology annotations
Description: Catalysis of the reaction: L-methionyl-[protein] + [thioredoxin]-disulfide + H2O = L-methionyl-(R)-S-oxide-[protein] + [thioredoxin]-dithiol.
Identifier: GO:0033743
Synonyms: protein-methionine-R-oxide reductase activity
Parent terms: is a oxidoreductase activity, acting on a sulfur group of donors, disulfide as acceptor; is a catalytic activity, acting on a protein
Aspect: molecular function
Evidence codes: IEA electronic annotation

Genes annotated directly (1):
- CTRG_04405 (peptide-methionine (R)-S-oxide reductase): enables, IEA
